Organism: Homo sapiens
Source: Alliance of Genome Resources disease annotations
Evidence codes: IAGP association of genotype and phenotype

Associated genes (1):
- SYK (spleen associated tyrosine kinase): implicated, IAGP

Disease: immunodeficiency 82
A primary immunodeficiency disease that is characterized by recurrent infections with various organisms, as well as noninfectious inflammation manifest as lymphocytic organ infiltration with gastritis, colitis, and lung, liver, CNS, or skin disease and and that has material basis in heterozygous mutation in the SYK gene on chromosome 9q22.
Identifier: DOID:0061053
Synonyms: IMD82; immunodeficiency 82 with systemic inflammation
Parent terms: is a autosomal dominant disease; is a primary immunodeficiency disease; is a Inflammation
